# endometriosis

Organism: Homo sapiens
Source: DISEASES (Jensen lab), experiments channel; confidence from 1 to 5

A female reproductive system disease characterized by the growth of endometrial tissue outside the uterine body.

Genes annotated directly: confidence 1, TIGA (180):
ABHD17C, ACTL9, ADAMTS10, ADGRG6, AFF3, AMIGO3, AMT, ASXL1, ATIC, ATP6AP1L, AXIN2, BLK, BMF, BUB1B, C12orf43, C1orf53, C1QL1, C1QTNF7, C2, C4A, C4B, C6orf118, CACYBP, CAMKV, CBX1,
CC2D2A, CCDC181, CCDC71, CD109, CDCA2, CDHR4, CDKN2A, CEMIP, CEP112, CFB, CKAP2L, CLDN23, CLIC4, COP1, COPS7B, CXXC4, DENND2A, DLEU7, DNAAF19, DNAJC1, DNM3, DOCK5, DXO, EFTUD2, EHMT2,
EIF2AK4, ETAA1, EVX1, F5, FAF1, FAM117B, FAM167A, FAM187A, FBXL5, FN1, GATA4, GDAP1, GFAP, GJC1, GMPPB, GNRH1, GPNMB, GRIK3, GRM5, HIGD1B, HIVEP2, HNF1A, HOXA1, HOXA10, HOXA11,
HOXA13, HOXA2, HOXA3, HOXA4, HOXA5, HOXA6, HOXA7, HOXA9, HOXC10, HOXC11, HOXC12, HOXC13, HOXC4, HOXC5, HOXC6, HOXC8, HOXC9, HSPA1A, HSPA1B, ICA1L, IGF1, IGF1R, IGF2BP3, IL1A, IL1B,
INKA1, IP6K1, ITGB8, JADE2, JPH1, KCNA4, KCNH5, KCTD9, KIF18B, KLHDC8B, KLHL7, LAMB2, LHX9, LIPJ, LPP, LRRC32, MALSU1, MFHAS1, MKRN1, MRPS14, MTMR9, MYO1F, NEGR1, NELFE, NEU1,
NGF, NICN1, NMT1, NOL4L, NOX4, NR2F2, NT5DC4, NUP42, OASL, OR2Z1, PDE6D, PGPEP1L, PRAG1, PTEN, PTMA, PTPN14, PTPRO, QARS1, QRICH1, RAB19, RABGAP1L, RERG, REV1, RHOA, RHOJ,
RNLS, RUNX1, RUNX3, SAR1B, SELP, SKIC2, SLC19A2, SLC35G5, SLC37A3, SLC44A4, SLC67A2, SLC9A2, SLC9A4, SMYD2, SPECC1, SRP14, TCTA, TMEM182, TNKS, TNN, TRAIP, TSKU, TYR, UBA7, USP19,
USP4, VPS13B, WHR1, XKR6, ZBTB12

Genes annotated directly: confidence 2, TIGA (47):
NTSR2 SMAD3 CDC42 AAGAB CIMIP7 ARL14EP MICB VEZT E2F6 LPIN1 WNT4 DAG1 MCCD1 ESR1 CRB1 RNF123 RMND1 MST1 IHO1 MLLT10 SKIDA1 NCR3 MPPED2 ATP6V1G2 LST1
ID4 LTA SYNE1 DCPH1 CDKN2B FGD6 GREB1 C3orf62 APEH DENND1B CELA3B CCDC170 LTB FSHB KDR TNF BSN CELA3A IQCH NFKBIL1 DMRTA1 DDX39B

Further genes annotated to more specific terms (56):
- AHCY (adenosylhomocysteinase)
- AIRIM (AFG2 interacting ribosome maturation factor)
- AKT1 (AKT serine/threonine kinase 1)
- ASIP (agouti signaling protein)
- ATXN2 (ataxin 2)
- BHLHE41 (basic helix-loop-helix family member e41)
- BRCA2 (BRCA2 DNA repair associated)
- CDCA8 (cell division cycle associated 8)
- CHN2 (chimerin 2)
- CPVL (carboxypeptidase vitellogenic like)
- CSMD2 (CUB and Sushi multiple domains 2)
- CUX2 (cut like homeobox 2)
- CYP19A1 (cytochrome P450 family 19 subfamily A member 1)
- DDX52 (DExD-box helicase 52)
- DNALI1 (dynein axonemal light intermediate chain 1)
- EIF2S2 (eukaryotic translation initiation factor 2 subunit beta)
- EIF3M (eukaryotic translation initiation factor 3 subunit M)
- EVI2A (ecotropic viral integration site 2A)
- EVI2B (ecotropic viral integration site 2B)
- FRY (FRY microtubule binding protein)
- GLDN (gliomedin)
- GNL2 (G protein nucleolar 2)
- HDDC2 (HD domain containing 2)
- HEY2 (hes related family bHLH transcription factor with YRPW motif 2)
- HMGB4 (high mobility group box 4)
- HNF1B (HNF1 homeobox B)
- ITPR2 (inositol 1,4,5-trisphosphate receptor type 2)
- MAST4 (microtubule associated serine/threonine kinase family member 4)
- MEAF6 (MYST/Esa1 associated factor 6)
- N4BP2L1 (NEDD4 binding protein 2 like 1)
- N4BP2L2 (NEDD4 binding protein 2 like 2)
- NCOA7 (nuclear receptor coactivator 7)
- NF1 (neurofibromin 1)
- OMG (oligodendrocyte myelin glycoprotein)
- OR10Q1 (olfactory receptor family 10 subfamily Q member 1)
- OR1S1 (olfactory receptor family 1 subfamily S member 1)
- OR1S2 (olfactory receptor family 1 subfamily S member 2)
- OR9I1 (olfactory receptor family 9 subfamily I member 1)
- OR9Q1 (olfactory receptor family 9 subfamily Q member 1)
- OR9Q2 (olfactory receptor family 9 subfamily Q member 2)
- PAPOLG (poly(A) polymerase gamma)
- PHETA1 (PH domain containing endocytic trafficking adaptor 1)
- RAB11FIP4 (RAB11 family interacting protein 4)
- RALY (RALY heterogeneous nuclear ribonucleoprotein)
- RARB (retinoic acid receptor beta)
- RSPO1 (R-spondin 1)
- SH2B3 (SH2B adaptor protein 3)
- SKAP1 (src kinase associated phosphoprotein 1)
- SNIP1 (Smad nuclear interacting protein 1)
- SNX11 (sorting nexin 11)
- SOX4 (SRY-box transcription factor 4)
- SSPN (sarcospan)
- TBX3 (T-box transcription factor 3)
- WT1 (WT1 transcription factor)
- ZAR1L (zygote arrest 1 like)
- ZSCAN20 (zinc finger and SCAN domain containing 20)

Identifier: DOID:289
Synonyms: ENDO1; endometrioma; endometriomas; endometrioses
Parent terms: is a female reproductive system disease
Child terms with annotated genes: endometrial cancer (60)
